mmu-miR-294-3p
Mus musculus, Enrichr library miRTarBase 2017

Set type: experimentally supported targets of a microRNA
Resource: http://mirtarbase.mbc.nctu.edu.tw/

Genes (61):
- Pwwp2a (PWWP domain containing 2A)
- Mpv17 (MpV17 mitochondrial inner membrane protein)
- Elf1 (E74 like ETS transcription factor 1)
- Myl6b (myosin, light polypeptide 6B)
- Usp45 (ubiquitin specific petidase 45)
- C8ORF34
- Kif5b (kinesin family member 5B)
- Samd8 (sterile alpha motif domain containing 8)
- Abl2 (ABL proto-oncogene 2, non-receptor tyrosine kinase)
- Mtif2 (mitochondrial translational initiation factor 2)
- Nol10 (nucleolar protein 10)
- Emc8 (ER membrane protein complex subunit 8)
- Dkc1 (dyskeratosis congenita 1, dyskerin)
- Nucleolin (nucleolin multifunctional protein)
- Tmem245 (transmembrane protein 245)
- Glyctk (glycerate kinase)
- Mc1r (melanocortin 1 receptor)
- Gabpb1 (GA repeat binding protein, beta 1)
- Cxcl11 (chemokine (C-X-C motif) ligand 11)
- Anapc16 (anaphase promoting complex subunit 16)
- Il10rb (interleukin 10 receptor, beta)
- Ubxn2a (UBX domain protein 2A)
- Galnt4 (polypeptide N-acetylgalactosaminyltransferase 4)
- Acat1 (acetyl-Coenzyme A acetyltransferase 1)
- Cd300a (CD300A molecule)
- Slc6a2 (solute carrier family 6 (neurotransmitter transporter, noradrenalin), member 2)
- Tprkb (Tp53rk binding protein)
- Tns4 (tensin 4)
- Nfatc3 (nuclear factor of activated T cells, cytoplasmic, calcineurin dependent 3)
- Chek2 (checkpoint kinase 2)
- Chic1 (cysteine-rich hydrophobic domain 1)
- Cdkn1a (cyclin dependent kinase inhibitor 1A)
- Fam168b (family with sequence similarity 168, member B)
- Fbxl3 (F-box and leucine-rich repeat protein 3)
- Hecw1 (HECT, C2 and WW domain containing E3 ubiquitin protein ligase 1)
- Cntn2 (contactin 2)
- Hyal1 (hyaluronoglucosaminidase 1)
- Zbtb41 (zinc finger and BTB domain containing 41)
- Tmlhe (trimethyllysine hydroxylase, epsilon)
- Mpp7 (membrane protein, palmitoylated 7 (MAGUK p55 subfamily member 7))
- Luc7l2 (LUC7-like 2 (S. cerevisiae))
- Ca5b (carbonic anhydrase 5B)
- Lpl (lipoprotein lipase)
- Ddx11 (DEAD/H box helicase 11)
- Ybey (ybeY metallopeptidase)
- Trim56 (tripartite motif-containing 56)
- Nav1 (neuron navigator 1)
- Camk4 (calcium/calmodulin-dependent protein kinase IV)
- Npy1r (neuropeptide Y receptor Y1)
- Asxl2 (ASXL transcriptional regulator 2)
- Glrx2 (glutaredoxin 2)
- Hpgds (hematopoietic prostaglandin D synthase)
- Grm1 (glutamate receptor, metabotropic 1)
- Gad2 (glutamic acid decarboxylase 2)
- Magt1 (magnesium transporter 1)
- Stxbp4 (syntaxin binding protein 4)
- Mau2 (MAU2 sister chromatid cohesion factor)
- Ercc4 (excision repair cross-complementing rodent repair deficiency, complementation group 4)
- Ogdh (oxoglutarate (alpha-ketoglutarate) dehydrogenase (lipoamide))
- Chrnb4 (cholinergic receptor, nicotinic, beta polypeptide 4)
- Adarb1 (adenosine deaminase, RNA-specific, B1)
